# dna replication termination region

Organism: Homo sapiens
Source: Harmonizome dataset COMPARTMENTS Text-mining Protein Localization Evidence Scores
Set type: cellular component
Association: protein-cellular component associations from automated text-mining of biomedical literature
Measurement: association by text-mining

A chromosomal region that contains fork pausing elements influencing the progression and merging of DNA replication forks. (Gene Ontology, GO_0097047)

Genes (24):
SEC16A, SEC16B, TESC, PDCL2, MYBL1, SEC13, PAF1, CD53, SEC24B, RAP1B, CWC15, TAMALIN, ATP2B1, ALDH2, KRT8, IFNG, LMAN1, EPOR, ITGB2, ITGAL, IL3, IL2RA, CANX, JAK2
